ATF5 (activating transcription factor 5)
Homo sapiens, ChEA3 tissue library, adipose

Content: genes co-expressed with the factor in samples of this tissue

Co-expressed genes (300):
UNC5B NPAS2 KLHDC7B MSC TRIB3 RP11-309L24.6 MYH15 SLC9A1 KCNG1 ADM2 SRM KCTD1 PCK2 GARS1 ADCY1 TICAM1 CA5BP1 PCDHAC2 IP6K3 ERICH2 GLI2 GLIS2 CREB3L1 CTC-487M23.8 COL16A1
SLC24A2 CMKLR2 C11orf24 DIRAS1 RP11-302M6.4 BRINP2 ADAMTS7 CHAC1 CTB-63M22.1 ALDH1L2 PPDPF SLC38A1 PODNL1 SLC6A9 MARS1 NRSN2 DCLK2 SLC7A1 MOCOS NKIRAS2 AFAP1 CAPN6 NOL7 NANOS1 CARS1
TAFA5 GTPBP2 SIAH2 SHMT2 ITGA11 MARCHF4 TMEM63C ASNS NUPR1 NBR2 EIF2S2 ABCC1 RAB33A COL5A1 SLC38A7 PATL1 XPOT PCDHGA2 ATG9A DVL3 EPHB3 GSDME CDH2 DLGAP4 ADGRA2
MARVELD1 MN1 SESN2 ANKRD11 MFAP2 PSAT1 ALPK2 NIBAN1 GAREM2 FBLIM1 OR7E7P BMPER SERPINH1 ELOF1 SCARF2 PPME1 RET AARS1 PRAF2 MTHFD2 RPS15 LAMP3 OTUB2 NREP FBXL7
PDE1C CBX1 MFAP4 TPM2 ARHGAP35 NEO1 GRIN2D CBS POSTN TXNDC12 MAFG PCDHGA3 DTD1 NGF CMTM1 TCEAL4 DAB2 MTCYBP1 REXO2 ABC7-42404400C24.1 ITGBL1 DACT1 RUSC2 HOXB5 TENM4
C9orf50 RPL5P4 PDLIM7 BRSK1 TGFB1I1 QSOX1 LOC102724560 BGN CTD-2192J16.22 RNF187 CTD-2270N23.1 CCN2 PDLIM2 RP11-325O24.5 SSTR1 AGPAT1 GADD45A USB1 PCDHAC1 VAC14 CCNK SRC TRPV4 SAP130 TCEAL3
HOXC6 CBX4 SYDE1 KCTD15 NHLH1 TMEM201 YARS1 ADAMTS7P3 LEO1 CERCAM PIP5K1A LAMP1 MTX1LP SH3BP4 DDAH1 RP11-38C17.1 PTK7 CDK16 ANKRD52 MORN4 SH3BGRL3 KRT7 SERPINE2 SARS1 PHETA2
NACC2 COL1A1 FN1 ENTREP3 NCDN ADAMTS2 FAM222B RP11-1035H13.3 B3GNT9 SEC24D FKBP2 SLC39A4 ANTXR1 MICAL2 PRKD1 KCNJ12 FLNC TMEM240 LMO7 PYCR1 PPIC RP11-157G21.2 SH3RF3 GALNT10 COMT
CRMP1 MTHFD1L NXPH4 HSPA5 SMG9 ARSB RPL5P18 DEGS2 SCAMP4 GSK3B ERCC2 LOX ABHD4 CCDC80 MPV17L2 ABBA01000934.1 PLXNA3 RTL8A CLGN BRPF3 COL12A1 EIF4G3 TFG ACTMAP AJUBA
ARF1 PDLIM4 DOK4 CDC42EP5 SPATA2 PLOD3 SLC9A7P1 ADAM12 MPV17 SCRN1 OR8B2 MTSS2 IRAK1 SERPINB7 RP5-864K19.6 EFEMP2 MFGE8 CHST14 GATAD2A IRX3 STXBP1 ADAMTS7P1 FBXO10 NUCLEOLIN TENM2
TOR1A POLR2F CLEC11A SLC12A8 COL1A2 S100A11 TULP3 BAX SLC25A6 ALG3 NOP16 NR1D1 CNN2 IFI27L2 CACNB1 P4HA2 SLC7A5 TPM1 EPRS1 PCDHGB7 MEIS3 EEIG1 UBE2I SSC5D ARHGEF2
LALBA CDC42EP1 RP11-495P10.9 MAP1B MRNIP SAMD4B P3H1 MEX3B RIMS3 MAP2K7 PCDHGB5 SH3GL1 ISG20L2 SPOCK1 VASN TLCD3A SLC5A2 GRAMD2B PPP5C RP11-196G11.1 FZD7 OXTR LOXL2 BAMBI GH2
